Organism: Homo sapiens
Source: Probes & Drugs

Targets (4):
- PPARG (peroxisome proliferator activated receptor gamma): biochemical pActivity 7.67
- RXRA (retinoid X receptor alpha): biochemical pActivity 9.4; cellular pActivity 8.96
- RXRB (retinoid X receptor beta): biochemical pActivity 8.44; cellular pActivity 9.1
- RXRG (retinoid X receptor gamma): modulator; biochemical pActivity 8.42; cellular pActivity 10.1

Compound: VTP-194204
